Organism: Homo sapiens
Source: Harmonizome dataset Pathway Commons Protein-Protein Interactions
Set type: interacting protein
Association: protein-protein associations from low-throughput or high-throughput protein-protein interaction data
Measurement: association by data aggregation

Genes (1266):
ABCC1, ABCE1, ABHD12, ABI1, ABR, ACACA, ACAP2, ACOT11, ACOT8, ACSF2, ACSL3, ACTB, ACTN4, ADAM10, ADRM1, AFG3L2, AGK, AGO2, AGO3, AGO4, AHNAK, AIDA, AIFM1, AKAP8, AKAP8L,
AKT1S1, ALB, ALDOA, ALG1, ALYREF, ANAPC7, ANGPT2, ANKAR, ANKFY1, ANKHD1, ANKRD11, ANXA1, ANXA11, ANXA2, ANXA3, ANXA4, ANXA5, ANXA6, ANXA7, ANXA9, AP1G1, AP1M2, AP1S1, AP2A1, AP2A2,
AP2B1, AP2M1, AP3B1, AP3D1, AP3M1, AP3S1, APP, APPL2, ARAF, ARAP1, ARAP3, ARCN1, ARF1, ARF4, ARF6, ARFGEF1, ARFGEF2, ARFRP1, ARHGAP1, ARHGAP17, ARHGAP18, ARHGAP35, ARHGAP8, ARHGEF1, ARHGEF10L,
ARHGEF2, ARHGEF26, ARL1, ARL15, ARL2, ARL5A, ARL6IP1, ARL8A, ARL8B, ASAH1, ASPH, ASPSCR1, ATAD3A, ATG3, ATG5, ATG7, ATM, ATP1A1, ATP1B3, ATP2A2, ATP5F1A, ATP5F1C, ATP5F1D, ATP5ME, ATP5MF,
ATP5MG, ATP5MK, ATP5PB, ATP5PD, ATP5PF, ATP5PO, ATP6V0C, ATP6V0D1, ATP6V1A, ATP6V1B2, ATP6V1C1, ATP6V1C2, ATP6V1D, ATP6V1E1, ATP6V1G1, ATP6V1G2, ATP6V1H, ATR, ATXN10, ATXN2L, AUP1, AURKB, BAG2, BAIAP2, BAX,
BAZ1A, BAZ1B, BCAP29, BCAP31, BCCIP, BET1, BIN1, BLOC1S1, BLOC1S2, BLOC1S4, BLOC1S5, BLOC1S6, BNIP1, BOLA2, BPNT1, BSG, BZW1, C1QBP, C3, CAB39, CACYBP, CAD, CADPS2, CALB1, CALCOCO2,
CALM1, CALR, CALU, CANX, CASK, CCDC124, CCDC47, CCDC50, CCDC85C, CCND1, CCT2, CCT3, CCT4, CCT5, CCT6A, CCT7, CCT8, CDC23, CDC42, CDC42BPB, CDC42BPG, CDC42EP1, CDC42SE2, CDC5L, CDK1,
CDK11A, CDK4, CDK5, CDKN2A, CENPV, CEP290, CEPT1, CFL1, CHCHD3, CHCHD6, CHD3, CHD4, CHEK1, CHMP1A, CHMP1B, CHMP2A, CHMP5, CHMP6, CHP1, CIB1, CISD2, CKAP5, CKB, CKM, CKMT1A,
CLASP2, CLCN7, CLGN, CLN5, CLN6, CLPB, CLPP, CLPTM1, CLPTM1L, CLPX, CLTA, CLTC, CNN2, CNNM3, CNPY3, CNTNAP2, COG3, COG4, COG5, COMMD3, COPA, COPB1, COPB2, COPE, COPG1,
COPG2, COPZ1, COX17, COX4I1, COX5A, COX6C, COXFA4, CPLX1, CPNE1, CPNE3, CPT2, CRISPLD2, CSE1L, CSNK1A1, CSNK1D, CSNK2A2, CTNNB1, CTNND1, CTSA, CTSB, CUX1, CYB5B, CYB5R3, DAD1, DARS1,
DBT, DCD, DCTN2, DCTN3, DDAH1, DDB1, DDOST, DDX6, DGKK, DGKQ, DHCR7, DHRS7, DHRS7B, DIAPH1, DIDO1, DNAJA1, DNAJA2, DNAJA4, DNAJB1, DNAJB11, DNAJC11, DNAJC7, DNM1, DNM1L, DNM2,
DNMBP, DOCK1, DOCK5, DOCK6, DOP1B, DPM1, DPYSL2, DRC4, DSG1, DSP, DST, DTD1, DTNBP1, DUSP3, DYNC1H1, DYNC1I2, DYNC1LI1, DYNC1LI2, DYNLL1, DYNLRB1, DYRK4, ECH1, ECPAS, ECSIT, EEF1A1,
EEF1B2, EEF1G, EEF2, EGFR, EHD1, EHD4, EIF2B1, EIF2B2, EIF2B3, EIF2B4, EIF2B5, EIF2D, EIF2S1, EIF3B, EIF3H, EIF3I, EIF4A1, EIF4B, EIF5A, ELMO3, ELOB, ELOC, EMD, ENO3, EPB41L2,
EPB41L5, EPHA2, EPHB2, EPHX1, EPRS1, EPS8, EPS8L2, EPS8L3, ERBB3, ERBIN, ERC2, ERGIC1, ERGIC2, ERGIC3, ERLIN1, ERLIN2, ERP44, ESYT2, EXOC1, EXOC2, EXOC3, EXOC4, EXOC5, EXOC6, EXOC7,
EXOC8, EXPH5, FAF2, FAM162A, FAM186B, FANCD2, FANCI, FAR1, FARSA, FASN, FASTKD5, FBXO2, FERMT1, FGD3, FGD4, FH, FIG4, FKBP8, FLG2, FLII, FLNA, FLNB, FLNC, FLOT1, FNBP1L,
FOXK1, FOXK2, FRMPD3, FSCN1, FYCO1, GAA, GADD45GIP1, GALC, GALK1, GANAB, GAPDH, GAPVD1, GATAD2A, GBA1, GBF1, GCDH, GCN1, GDI1, GDI2, GEMIN2, GEMIN4, GHITM, GID8, GIGYF1, GIGYF2,
GLUD1, GLYR1, GM2A, GNA11, GNAI1, GNAI2, GNAI3, GNAQ, GNAS, GNB1, GNB3, GOLGA7, GOLIM4, GOLPH3, GOLPH3L, GOLT1B, GOPC, GOSR1, GOSR2, GPC4, GPRC5A, GRB10, GRB2, GRIPAP1, GRTP1,
GSK3B, GSTM1, GTF3C1, GTF3C3, GTF3C5, GTF3C6, GTPBP1, GUK1, H2AC4, HACD3, HACL2, HADHA, HADHB, HAUS1, HAUS3, HAUS5, HAUS6, HAX1, HBA2, HCFC1, HEATR1, HGS, HIGD1A, HIP1, HIP1R,
HIPK4, HIRIP3, HLA-B, HLA-C, HM13, HNF4A, HNRNPA2B1, HNRNPC, HNRNPD, HNRNPDL, HNRNPF, HNRNPH1, HNRNPK, HNRNPM, HOOK1, HOOK2, HRNR, HSD17B12, HSP90AA1, HSP90AB1, HSPA1B, HSPA4, HSPA4L, HSPA5, HSPA6,
HSPA8, HSPA9, HSPB1, HSPBP1, HSPH1, HTT, HUWE1, HYOU1, IARS1, IFIH1, IGF2BP1, IGHG1, ILK, ILKAP, IMMT, IMPDH2, IPCEF1, IPO7, IPO8, IQCB1, IQGAP1, IQGAP2, IQGAP3, IRAK1, IRAK2,
IRF9, IRS4, IST1, ITGA11, ITPK1, JAK1, KDELR2, KHDRBS1, KIF11, KIF1A, KIF20B, KIF2A, KIF4A, KIF5B, KIFC1, KLC1, KLC2, KLC4, KNTC1, KPNA2, KPNB1, KRTCAP2, LAGE3, LAMP1, LAMP2,
LAMTOR3, LANCL1, LARS1, LBR, LDHAL6A, LEMD3, LETM1, LGMN, LGR5, LIMS1, LIMS2, LIN7C, LMAN1, LMAN2, LMO7, LONP1, LOX, LPCAT1, LPCAT2, LPGAT1, LRBA, LRCH4, LRP10, LRPPRC, LSG1,
LTN1, LYN, LYPLAL1, LZTR1, M6PR, MAD2L1, MAG, MAGED1, MAGED2, MAIP1, MAP1B, MAP1S, MAP2K2, MAP2K3, MAP2K4, MAPK1, MAPK13, MAPK14, MAPK3, MAPK7, MAPK8, MAPK8IP3, MAPKAPK2, MAPKAPK3, MAPRE1,
MARK2, MARS1, MAT2A, MBD3, MBOAT7, MCM2, MCM7, MDH1, MGME1, MICOS13, MLF2, MLLT11, MMS19, MOB1B, MON2, MOSPD2, MRPL16, MSR1, MTA1, MTA2, MTHFD2, MTOR, MVB12A, MVP, MYCBP,
MYH9, MYO1C, MYO6, MYO7B, MYOF, NAAA, NAGLU, NAP1L1, NAPA, NAPG, NCAPG, NCSTN, NDUFA13, NDUFA5, NDUFA8, NDUFAF3, NDUFAF4, NDUFS3, NDUFS7, NEDD1, NEFM, NEK6, NEK9, NEU1, NF1,
NF2, NFXL1, NIBAN2, NIPSNAP1, NKIRAS2, NLRX1, NOMO3, NOP58, NOS2, NPC1, NRAS, NRBP1, NSF, NSMCE3, NUCLEOLIN, NUDC, NUDT3, NUP188, NUP205, NUP50, NUP93, OSBP, OSBPL10, OSBPL11, OSBPL3,
OSBPL8, OSGEP, OXCT1, OXSR1, PABPC1, PABPC4, PACSIN2, PAFAH1B1, PARP1, PARVA, PARVB, PCBP1, PCBP2, PCNA, PCP4, PCP4L1, PCTP, PCYOX1, PDCD4, PDCD6, PDCD6IP, PDS5A, PDS5B, PDZD8, PEA15,
PEBP1, PELO, PFDN2, PFKP, PGAM1, PGAM5, PGD, PGK1, PGRMC1, PGRMC2, PHB1, PHB2, PHGDH, PHLDA2, PHLDA3, PI4KA, PICK1, PIGN, PIK3C2B, PIK3R1, PIK3R4, PIN1, PITPNA, PITPNB, PITPNM1,
PKN2, PLA2G4A, PLA2G4B, PLEC, PLEK2, PLEKHA1, PLEKHA2, PLEKHA5, PLEKHA7, PLEKHF2, PLEKHG3, PLEKHH1, PLIN3, PLS1, PMF1, PNKD, POLDIP2, POLR2B, POLR2H, PPM1A, PPM1B, PPP1CA, PPP1CB, PPP1R7, PPP1R9B,
PPP2CA, PPP2CB, PPP2R1A, PPP2R1B, PPP2R2A, PPP2R5C, PPP2R5E, PPP3R1, PPP4R3A, PPP5C, PPP6C, PPP6R3, PPT1, PRAF2, PRDX1, PRDX3, PRKAA1, PRKAB1, PRKAG1, PRKAR2A, PRKCD, PRKDC, PRMT5, PRPF8, PSAP,
PSEN1, PSMA1, PSMA2, PSMA3, PSMA4, PSMA5, PSMA6, PSMA7, PSMB1, PSMB2, PSMB3, PSMB5, PSMB6, PSMB7, PSMC2, PSMC5, PSMD2, PSMD3, PSMD6, PTGES3, PTK2, PTK2B, PTP4A1, PTPN1, PTPN11,
PTPN6, PTPN9, PTRH2, PTS, QDPR, QPCTL, RAB10, RAB11A, RAB11B, RAB13, RAB14, RAB17, RAB18, RAB19, RAB1A, RAB1B, RAB20, RAB21, RAB23, RAB25, RAB2A, RAB33B, RAB35, RAB3C, RAB3GAP1,
RAB3GAP2, RAB43, RAB5A, RAB5B, RAB5C, RAB6A, RAB7A, RAB8A, RAB9A, RABAC1, RABEP1, RABL2A, RABL3, RABL6, RAC1, RACGAP1, RACK1, RAD23A, RAF1, RALA, RALB, RAN, RANBP1, RANBP17, RANBP9,
RANGAP1, RAP1A, RAP1GDS1, RAP2B, RAPGEF4, RARS1, RASL11A, RB1, RBBP4, RBBP7, RBM10, RBX1, RCN1, RCN2, REPS1, RFC3, RFT1, RHBDD2, RHEB, RHOA, RHOF, RHOG, RHOT1, RHOT2, RIC8A,
RIF1, RIMS1, RIN1, RINT1, RMND1, RNH1, ROCK1, RPL11, RPL12, RPL13, RPL15, RPL17, RPL18, RPL19, RPL21, RPL22, RPL23, RPL23A, RPL24, RPL26, RPL27, RPL27A, RPL29, RPL3, RPL31,
RPL35, RPL36, RPL38, RPL4, RPL5, RPL6, RPL7, RPL8, RPLP0, RPLP1, RPLP2, RPN1, RPN2, RPS10P5, RPS12, RPS14, RPS18, RPS25, RPS26, RPS27, RPS28, RPS3A, RPS4X, RPS5, RPS6,
RPS6KA1, RPS6KA3, RPS6KA4, RPS6KA5, RPS7, RPS9, RPSA, RRAS, RRAS2, RRBP1, RSF1, RSU1, RTN3, RUFY1, RUVBL1, RUVBL2, S100A11, SACM1L, SAR1A, SARM1, SCAMP1, SCAMP2, SCAMP3, SCAMP4, SCARB2,
SCFD1, SCFD2, SCO2, SCP2, SCYL1, SDF2L1, SDF4, SDHA, SEC16A, SEC22B, SEC23A, SEC31A, SEC61A1, SEC61B, SEC61G, SEL1L, SELENBP1, SEPTIN10, SEPTIN11, SEPTIN14, SEPTIN2, SEPTIN7, SEPTIN8, SEPTIN9, SERBP1,
SERPINH1, SF3B3, SFT2D2, SFT2D3, SFXN1, SFXN2, SGK3, SGPL1, SH2D3A, SH3BGRL2, SH3BP1, SH3GL2, SH3GLB1, SH3GLB2, SHB, SHD, SIGMAR1, SKP1, SLC16A1, SLC1A5, SLC25A1, SLC25A10, SLC25A11, SLC25A12, SLC25A13,
SLC25A18, SLC25A19, SLC25A21, SLC25A22, SLC25A3, SLC25A33, SLC25A4, SLC25A5, SLC25A6, SLC2A1, SLC30A9, SLC37A4, SLC39A7, SLC3A2, SLC5A3, SLC7A5, SMAD2, SMAD4, SMC1A, SMC2, SMC3, SMC4, SMN2, SNAP23, SNAP29,
SNAPIN, SNF8, SNPH, SNRPD2, SNRPF, SNTB2, SNX1, SNX12, SNX13, SNX14, SNX15, SNX17, SNX2, SNX27, SNX3, SNX4, SNX5, SNX6, SNX7, SNX8, SNX9, SPATA24, SPC25, SPECC1L, SPNS1,
SPTBN1, SPTLC1, SQOR, SRPRB, SRSF2, SSBP1, SSR1, SSR3, SSR4, ST13, STAG1, STAM, STAMBPL1, STARD10, STARD5, STARD7, STAT1, STAT2, STAT3, STAT5A, STAT5B, STAT6, STAU1, STEAP3, STIP1,
STK38, STK39, STOML2, STT3A, STT3B, STUB1, STX12, STX16, STX17, STX18, STX3, STX4, STX5, STX7, STXBP1, STXBP2, STXBP3, SUCLA2, SURF4, SV2A, SVOPL, SWAP70, SYK, SYN2, SYNE2,
SYNGR1, SYNJ2BP, TAGLN2, TAOK1, TAOK3, TAP1, TAP2, TARS2, TBC1D1, TBC1D10B, TBC1D15, TBC1D17, TBC1D4, TBC1D9B, TCP1, TEC, TECR, TELO2, TFRC, TGFBRAP1, THBS1, THOC2, TIMM10, TIMM13, TIMM23,
TIMM50, TIMMDC1, TJP1, TJP2, TLN1, TLN2, TM9SF1, TM9SF2, TM9SF3, TMCO1, TMED1, TMED10, TMED2, TMEM109, TMEM205, TMEM33, TMPO, TMX1, TNFAIP8, TNFRSF1A, TNFRSF1B, TNK1, TNPO2, TNPO3, TNRC6A,
TNRC6B, TNS2, TOM1, TOMM22, TOMM70, TP53, TP53BP2, TPI1, TPX2, TRABD, TRAFD1, TRAP1, TRAPPC3, TRAPPC4, TRAPPC5, TRIM21, TRIM24, TRIM28, TRRAP, TSC1, TSG101, TTC1, TTC19, TTI1, TUBA1A,
TUBA1B, TUBA1C, TUBA4A, TUBA4B, TUBB, TUBB2A, TUBB2B, TUBB3, TUBB4A, TUBB4B, TUBB6, TUBB8, TUBGCP2, TUFM, TWF2, TXLNA, TXLNG, TXN, UBC, UBE2C, UBE2K, UBE2S, UBE2V1, UBE3B, UBL4A,
UCHL1, UCHL3, UFL1, UHRF1, ULK3, UNC93B1, UQCRC1, UQCRC2, URGCP, USE1, USH1C, USO1, USP11, USP7, USP8, USP9X, VAC14, VAMP2, VAMP3, VAMP7, VAMP8, VAPA, VAPB, VASP, VAT1,
VAV2, VCP, VDAC1, VDAC2, VIM, VIPAS39, VKORC1, VPS11, VPS16, VPS18, VPS25, VPS26A, VPS28, VPS29, VPS33A, VPS33B, VPS35, VPS36, VPS37B, VPS39, VPS45, VPS4A, VPS4B, VPS51, VPS52,
VRK1, VTA1, VTI1A, WASF2, WASH2P, WASHC2A, WASHC4, WASHC5, WASL, WDFY1, WDFY3, WDR33, WDR6, WDR77, WLS, XPO1, XPO4, XPO5, XPO7, XPOT, XRCC5, XRCC6, YBX1, YIF1A, YIPF3,
YIPF5, YKT6, YME1L1, YTHDF2, YWHAB, YWHAE, YWHAZ, ZFPL1, ZFYVE1, ZMPSTE24, ZNF281, ZNF568, ZNG1F, ZW10, ZWILCH, ZWINT

Gene set: CDIPT
CDP-diacylglycerol--inositol 3-phosphatidyltransferase. Phosphatidylinositol breakdown products are ubiquitous second messengers that function downstream of many G protein-coupled receptors and tyrosine kinases regulating cell growth, calcium metabolism, and protein kinase C activity. Two enzymes, CDP-diacylglycerol synthase and phosphatidylinositol synthase, are involved in the biosynthesis of phosphatidylinositol. Phosphatidylinositol synthase, a member of the CDP-alcohol phosphatidyl transferase class-I family, is an integral membrane protein found on the cytoplasmic side of the endoplasmic reticulum and the Golgi apparatus. Several transcript variants encoding different isoforms have been found for this gene. [provided by RefSeq, Nov 2013] (NCBI Entrez Gene Database, 10423)
Link: http://www.ncbi.nlm.nih.gov/gene/10423
